# positive regulation of cardiac muscle myoblast proliferation

Organism: Sus scrofa
Source: Gene Ontology annotations
Aspect: biological process
Evidence codes: IEA electronic annotation

Any process that activates or increases the frequency, rate or extent of cardiac muscle myoblast proliferation.

Genes annotated directly (3):
- ATF2 (activating transcription factor 2): involved in, IEA
- GATA6 (GATA binding protein 6): involved in, IEA
- MEIS2 (Meis homeobox 2): involved in, IEA

Identifier: GO:0110024
Parent terms: is a regulation of cardiac muscle myoblast proliferation; is a positive regulation of myoblast proliferation
Regulates: positively regulates cardiac muscle myoblast proliferation
